microRNA set: succinate dehydrogenase activity
Species: Homo sapiens
Database: miEAA, miRPathDB GO Molecular function mature

microRNAs (2):
- hsa-miR-369-3p
- hsa-miR-374a-5p
